Organism: Xenopus laevis
Source: Gene Ontology annotations
Aspect: biological process
Evidence codes: ISS sequence or structural similarity

Genes annotated directly (1):
- tfap2b.L (transcription factor AP-2 beta L homeolog): acts upstream of or within, ISS

Further genes annotated to more specific terms (1):
- rdd3.L (riddle 3 L homeolog)

GO term: aorta morphogenesis
The process in which the anatomical structures of an aorta are generated and organized. An aorta is an artery that carries blood from the heart to other parts of the body.
Identifier: GO:0035909
Parent terms: is a artery morphogenesis; part of aorta development
Child terms with annotated genes: dorsal aorta morphogenesis (1); ventral aorta morphogenesis (1)
